Organism: Homo sapiens
Source: Harmonizome dataset Kinase Library Serine Threonine Kinome Atlas
Set type: kinase
Association: substrate-kinase associations from high-thorughput phosphoproteomics data
Measurement: protein phosphorylation by PSPA

Genes (100):
MKI67 TMEM245 KIAA1671 TENT5D SIK1 SIK3 NUAK2 FBRSL1 GLCCI1 ECT2 RELL1 PKP1 UTP15 MYBPC2 TRA2B RGL2 CRIM1 SCAF4 SNAP23 ATN1 TTN ZNF106 NF1 PEAR1 LDHA
DNM1L DDX17 TRIP12 TUBA4A FRMD4B ZMYM4 LPIN2 CREBBP KCNQ1 MYH9 DIP2A DNMBP SLC12A2 SLC12A1 AIP MECP2 TUBA3E TUBA3D PAK1 FCGR2A ANKHD1 PLEKHA5 PLEKHA7 ADAR DIP2B
CAMKK1 EPHA2 TICRR HERC1 FOXM1 DENND1A NFATC2 ZNF148 MIEF1 CAMK2D CAMK2A CARMIL2 EIF4EBP3 CYTH3 PDK1 SYT7 SORBS3 ABI2 ABI1 TUBA1C TUBA1B TUBA1A NHSL3 AGMO CAMK2B
GRK4 NOLC1 NUMA1 SSH2 MELK TERF1 TBC1D5 PRKAA2 PRKAA1 SPEN LARP1 PPIP5K1 CDC25B UBR4 DAPK3 BRD4 SRRM2 POLDIP2 SAP130 CASS4 MEPCE KPNA6 JPH2 VAC14 PELP1

Set: CAMKK2
calcium/calmodulin-dependent protein kinase kinase 2, beta. The product of this gene belongs to the Serine/Threonine protein kinase family, and to the Ca(2+)/calmodulin-dependent protein kinase subfamily. The major isoform of this gene plays a role in the calcium/calmodulin-dependent (CaM) kinase cascade by phosphorylating the downstream kinases CaMK1 and CaMK4. Protein products of this gene also phosphorylate AMP-activated protein kinase (AMPK). This gene has its strongest expression in the brain and influences signalling cascades involved with learning and memory, neuronal differentiation and migration, neurite outgrowth, and synapse formation. Alternative splicing results in multiple transcript variants encoding distinct isoforms. The identified isoforms differ in their ability to undergo autophosphorylation and to phosphorylate downstream kinases. [provided by RefSeq, Jul 2012] (NCBI Entrez Gene Database, 10645)
